negative regulation of myelination
Gallus gallus, Gene Ontology annotations

Any process that stops, prevents, or reduces the frequency, rate or extent of the formation of a myelin sheath around nerve axons.

Identifier: GO:0031642
Synonyms: down regulation of myelination; down-regulation of myelination; downregulation of myelination
Parent terms: is a regulation of myelination; is a negative regulation of nervous system process; is a negative regulation of cellular process
Regulates: negatively regulates myelination
Aspect: biological process
Evidence codes: IBA biological aspect of ancestor; IEA electronic annotation

Genes annotated directly (1):
- TNFRSF21 (TNF receptor superfamily member 21): involved in, IBA; IEA
